# sulfonylurea receptor activity

Organism: Macaca mulatta
Source: Gene Ontology annotations
Aspect: molecular function
Evidence codes: IEA electronic annotation

Combining with sulfonylurea, and transmitting the signal from one side of the membrane to the other to initiate a change in cell activity.

Genes annotated directly (2):
- ABCC8 (ATP binding cassette subfamily C member 8): enables, IEA
- ABCC9 (ATP binding cassette subfamily C member 9): enables, IEA

Identifier: GO:0008281
Synonyms: sulphonylurea receptor activity
Parent terms: is a transmembrane signaling receptor activity
